LINC00342 (Homo sapiens): relations recorded in curated interaction databases

LINC00342 interacts with VIRMA (BioGRID) [PMID 29507755].